# semaphorin-plexin signaling pathway (GO:0071526)

Organism: Homo sapiens
Source: miEAA, GO Annotations indirect mature

microRNAs (791):
hsa-let-7a-3p, hsa-let-7a-5p, hsa-let-7b-3p, hsa-let-7b-5p, hsa-let-7c-5p, hsa-let-7d-5p, hsa-let-7e-5p, hsa-let-7f-1-3p, hsa-let-7f-5p, hsa-let-7g-5p, hsa-let-7i-5p, hsa-miR-1-3p, hsa-miR-1-5p, hsa-miR-100-3p, hsa-miR-101-3p, hsa-miR-101-5p, hsa-miR-103a-3p, hsa-miR-103b, hsa-miR-106a-5p, hsa-miR-106b-5p, hsa-miR-107, hsa-miR-10b-3p, hsa-miR-1178-3p, hsa-miR-1178-5p, hsa-miR-1184,
hsa-miR-1207-3p, hsa-miR-1207-5p, hsa-miR-122-3p, hsa-miR-122-5p, hsa-miR-1225-5p, hsa-miR-1226-3p, hsa-miR-1227-5p, hsa-miR-1229-3p, hsa-miR-1233-5p, hsa-miR-1236-3p, hsa-miR-1236-5p, hsa-miR-1238-3p, hsa-miR-124-3p, hsa-miR-1247-3p, hsa-miR-1249-5p, hsa-miR-1250-3p, hsa-miR-1253, hsa-miR-1255a, hsa-miR-1255b-5p, hsa-miR-1257, hsa-miR-125a-5p, hsa-miR-125b-5p, hsa-miR-126-5p, hsa-miR-1262, hsa-miR-1264,
hsa-miR-1270, hsa-miR-1271-3p, hsa-miR-1273h-3p, hsa-miR-1273h-5p, hsa-miR-1275, hsa-miR-1276, hsa-miR-1277-5p, hsa-miR-1278, hsa-miR-128-1-5p, hsa-miR-128-2-5p, hsa-miR-1285-3p, hsa-miR-1288-3p, hsa-miR-1289, hsa-miR-129-1-3p, hsa-miR-129-2-3p, hsa-miR-129-5p, hsa-miR-1293, hsa-miR-1301-3p, hsa-miR-1303, hsa-miR-1304-3p, hsa-miR-1307-3p, hsa-miR-130a-3p, hsa-miR-130a-5p, hsa-miR-130b-5p, hsa-miR-1321,
hsa-miR-1324, hsa-miR-133b, hsa-miR-1343-3p, hsa-miR-1343-5p, hsa-miR-136-5p, hsa-miR-137-3p, hsa-miR-138-2-3p, hsa-miR-138-5p, hsa-miR-139-5p, hsa-miR-142-3p, hsa-miR-142-5p, hsa-miR-144-3p, hsa-miR-144-5p, hsa-miR-1468-3p, hsa-miR-1468-5p, hsa-miR-146a-5p, hsa-miR-1470, hsa-miR-147a, hsa-miR-148a-3p, hsa-miR-149-3p, hsa-miR-149-5p, hsa-miR-151a-5p, hsa-miR-151b, hsa-miR-152-3p, hsa-miR-153-5p,
hsa-miR-1538, hsa-miR-154-3p, hsa-miR-155-5p, hsa-miR-1587, hsa-miR-15a-5p, hsa-miR-15b-5p, hsa-miR-16-1-3p, hsa-miR-16-5p, hsa-miR-17-3p, hsa-miR-17-5p, hsa-miR-181a-3p, hsa-miR-181a-5p, hsa-miR-1827, hsa-miR-183-3p, hsa-miR-183-5p, hsa-miR-184, hsa-miR-185-3p, hsa-miR-186-5p, hsa-miR-18a-3p, hsa-miR-1908-5p, hsa-miR-1909-3p, hsa-miR-190a-3p, hsa-miR-1910-3p, hsa-miR-1911-5p, hsa-miR-1914-3p,
hsa-miR-1914-5p, hsa-miR-192-5p, hsa-miR-193a-3p, hsa-miR-193b-3p, hsa-miR-194-5p, hsa-miR-195-5p, hsa-miR-196a-3p, hsa-miR-196a-5p, hsa-miR-197-3p, hsa-miR-1976, hsa-miR-198, hsa-miR-199a-3p, hsa-miR-199a-5p, hsa-miR-199b-5p, hsa-miR-19a-3p, hsa-miR-19b-3p, hsa-miR-200b-3p, hsa-miR-200c-3p, hsa-miR-202-3p, hsa-miR-203a-3p, hsa-miR-203b-3p, hsa-miR-204-3p, hsa-miR-204-5p, hsa-miR-2053, hsa-miR-206,
hsa-miR-20a-5p, hsa-miR-20b-5p, hsa-miR-21-5p, hsa-miR-211-3p, hsa-miR-211-5p, hsa-miR-2110, hsa-miR-2114-5p, hsa-miR-2115-3p, hsa-miR-214-3p, hsa-miR-214-5p, hsa-miR-215-5p, hsa-miR-216a-5p, hsa-miR-216b-3p, hsa-miR-218-5p, hsa-miR-221-3p, hsa-miR-221-5p, hsa-miR-222-3p, hsa-miR-222-5p, hsa-miR-223-3p, hsa-miR-224-5p, hsa-miR-2276-3p, hsa-miR-2276-5p, hsa-miR-23a-3p, hsa-miR-23b-3p, hsa-miR-23c,
hsa-miR-2467-5p, hsa-miR-25-3p, hsa-miR-26a-5p, hsa-miR-26b-5p, hsa-miR-27a-3p, hsa-miR-27b-3p, hsa-miR-28-5p, hsa-miR-298, hsa-miR-300, hsa-miR-302f, hsa-miR-3064-5p, hsa-miR-30a-5p, hsa-miR-30b-3p, hsa-miR-30b-5p, hsa-miR-30c-5p, hsa-miR-30d-5p, hsa-miR-30e-5p, hsa-miR-31-5p, hsa-miR-3117-5p, hsa-miR-3124-3p, hsa-miR-3130-3p, hsa-miR-3139, hsa-miR-3143, hsa-miR-3144-5p, hsa-miR-3145-3p,
hsa-miR-3150a-3p, hsa-miR-3154, hsa-miR-3165, hsa-miR-3166, hsa-miR-3175, hsa-miR-3179, hsa-miR-3180-5p, hsa-miR-3182, hsa-miR-3183, hsa-miR-3184-5p, hsa-miR-3185, hsa-miR-3187-5p, hsa-miR-3188, hsa-miR-3191-3p, hsa-miR-3192-5p, hsa-miR-3198, hsa-miR-3199, hsa-miR-32-5p, hsa-miR-3202, hsa-miR-320a-3p, hsa-miR-320b, hsa-miR-320c, hsa-miR-320d, hsa-miR-320e, hsa-miR-323a-3p,
hsa-miR-324-5p, hsa-miR-328-5p, hsa-miR-329-3p, hsa-miR-330-5p, hsa-miR-331-3p, hsa-miR-335-5p, hsa-miR-338-3p, hsa-miR-338-5p, hsa-miR-33a-5p, hsa-miR-33b-5p, hsa-miR-340-5p, hsa-miR-342-3p, hsa-miR-342-5p, hsa-miR-345-3p, hsa-miR-34a-3p, hsa-miR-34a-5p, hsa-miR-34b-3p, hsa-miR-34b-5p, hsa-miR-34c-5p, hsa-miR-3529-3p, hsa-miR-3609, hsa-miR-361-3p, hsa-miR-361-5p, hsa-miR-3612, hsa-miR-3617-3p,
hsa-miR-362-3p, hsa-miR-3620-3p, hsa-miR-3620-5p, hsa-miR-3622b-5p, hsa-miR-363-3p, hsa-miR-3646, hsa-miR-3652, hsa-miR-365a-3p, hsa-miR-365a-5p, hsa-miR-365b-3p, hsa-miR-365b-5p, hsa-miR-3662, hsa-miR-3663-5p, hsa-miR-3665, hsa-miR-367-3p, hsa-miR-3672, hsa-miR-3677-3p, hsa-miR-3679-3p, hsa-miR-3680-3p, hsa-miR-3686, hsa-miR-3689a-3p, hsa-miR-3689b-3p, hsa-miR-3689c, hsa-miR-3689d, hsa-miR-369-3p,
hsa-miR-3691-5p, hsa-miR-370-3p, hsa-miR-3714, hsa-miR-374a-3p, hsa-miR-374a-5p, hsa-miR-374b-5p, hsa-miR-374c-5p, hsa-miR-375-3p, hsa-miR-376b-5p, hsa-miR-376c-5p, hsa-miR-378a-3p, hsa-miR-378g, hsa-miR-381-3p, hsa-miR-3911, hsa-miR-3912-5p, hsa-miR-3913-3p, hsa-miR-3926, hsa-miR-3927-3p, hsa-miR-3927-5p, hsa-miR-3934-5p, hsa-miR-3937, hsa-miR-3941, hsa-miR-3973, hsa-miR-3975, hsa-miR-409-3p,
hsa-miR-410-3p, hsa-miR-423-5p, hsa-miR-424-5p, hsa-miR-425-3p, hsa-miR-425-5p, hsa-miR-4252, hsa-miR-4260, hsa-miR-4265, hsa-miR-4267, hsa-miR-4268, hsa-miR-4270, hsa-miR-4271, hsa-miR-4279, hsa-miR-4283, hsa-miR-4284, hsa-miR-4286, hsa-miR-4287, hsa-miR-4289, hsa-miR-429, hsa-miR-4292, hsa-miR-4294, hsa-miR-4296, hsa-miR-4301, hsa-miR-4302, hsa-miR-4303,
hsa-miR-4309, hsa-miR-431-5p, hsa-miR-4310, hsa-miR-4311, hsa-miR-4314, hsa-miR-4316, hsa-miR-4319, hsa-miR-4322, hsa-miR-4325, hsa-miR-4326, hsa-miR-4327, hsa-miR-433-3p, hsa-miR-4418, hsa-miR-4429, hsa-miR-4430, hsa-miR-4433a-3p, hsa-miR-4433b-3p, hsa-miR-4434, hsa-miR-4435, hsa-miR-4437, hsa-miR-4441, hsa-miR-4446-5p, hsa-miR-4448, hsa-miR-4451, hsa-miR-4455,
hsa-miR-4458, hsa-miR-4469, hsa-miR-4476, hsa-miR-4477a, hsa-miR-4482-3p, hsa-miR-4483, hsa-miR-4486, hsa-miR-4490, hsa-miR-4492, hsa-miR-4493, hsa-miR-4496, hsa-miR-4498, hsa-miR-449a, hsa-miR-449b-5p, hsa-miR-449c-5p, hsa-miR-4500, hsa-miR-4505, hsa-miR-4506, hsa-miR-4508, hsa-miR-450a-2-3p, hsa-miR-450b-5p, hsa-miR-4510, hsa-miR-4514, hsa-miR-4516, hsa-miR-452-5p,
hsa-miR-4524a-3p, hsa-miR-4524b-3p, hsa-miR-4525, hsa-miR-4534, hsa-miR-4537, hsa-miR-455-3p, hsa-miR-4633-3p, hsa-miR-4635, hsa-miR-4638-5p, hsa-miR-4643, hsa-miR-4645-3p, hsa-miR-4646-5p, hsa-miR-4649-5p, hsa-miR-4651, hsa-miR-4652-5p, hsa-miR-4653-3p, hsa-miR-4656, hsa-miR-4659a-3p, hsa-miR-4659b-3p, hsa-miR-4664-5p, hsa-miR-4665-5p, hsa-miR-4666a-3p, hsa-miR-4666a-5p, hsa-miR-4666b, hsa-miR-4667-3p,
hsa-miR-4668-5p, hsa-miR-4674, hsa-miR-4675, hsa-miR-4676-3p, hsa-miR-4682, hsa-miR-4683, hsa-miR-4685-3p, hsa-miR-4688, hsa-miR-4692, hsa-miR-4693-3p, hsa-miR-4695-3p, hsa-miR-4695-5p, hsa-miR-4699-3p, hsa-miR-4701-3p, hsa-miR-4706, hsa-miR-4709-3p, hsa-miR-4710, hsa-miR-4711-3p, hsa-miR-4714-3p, hsa-miR-4716-3p, hsa-miR-4717-3p, hsa-miR-4720-3p, hsa-miR-4721, hsa-miR-4722-5p, hsa-miR-4723-3p,
hsa-miR-4725-3p, hsa-miR-4728-5p, hsa-miR-4729, hsa-miR-4732-3p, hsa-miR-4736, hsa-miR-4738-3p, hsa-miR-4739, hsa-miR-4741, hsa-miR-4743-5p, hsa-miR-4745-3p, hsa-miR-4747-5p, hsa-miR-4749-5p, hsa-miR-4752, hsa-miR-4753-3p, hsa-miR-4754, hsa-miR-4755-3p, hsa-miR-4755-5p, hsa-miR-4756-5p, hsa-miR-4757-5p, hsa-miR-4760-3p, hsa-miR-4763-3p, hsa-miR-4763-5p, hsa-miR-4765, hsa-miR-4766-5p, hsa-miR-4768-3p,
hsa-miR-4768-5p, hsa-miR-4771, hsa-miR-4772-3p, hsa-miR-4778-3p, hsa-miR-4779, hsa-miR-4783-3p, hsa-miR-4787-5p, hsa-miR-4789-3p, hsa-miR-4793-3p, hsa-miR-4793-5p, hsa-miR-4795-5p, hsa-miR-4796-3p, hsa-miR-4802-5p, hsa-miR-483-3p, hsa-miR-484, hsa-miR-485-5p, hsa-miR-486-3p, hsa-miR-487a-3p, hsa-miR-490-3p, hsa-miR-491-5p, hsa-miR-493-3p, hsa-miR-496, hsa-miR-497-5p, hsa-miR-498-5p, hsa-miR-5001-5p,
hsa-miR-5002-3p, hsa-miR-5003-5p, hsa-miR-5006-3p, hsa-miR-5010-5p, hsa-miR-5011-3p, hsa-miR-5011-5p, hsa-miR-503-3p, hsa-miR-504-5p, hsa-miR-5047, hsa-miR-507, hsa-miR-508-5p, hsa-miR-5088-3p, hsa-miR-5088-5p, hsa-miR-509-3-5p, hsa-miR-509-5p, hsa-miR-511-5p, hsa-miR-513a-5p, hsa-miR-5189-3p, hsa-miR-5189-5p, hsa-miR-5194, hsa-miR-5196-3p, hsa-miR-5196-5p, hsa-miR-5197-3p, hsa-miR-519a-3p, hsa-miR-519b-3p,
hsa-miR-519c-3p, hsa-miR-519d-3p, hsa-miR-520a-5p, hsa-miR-520g-3p, hsa-miR-520h, hsa-miR-525-5p, hsa-miR-526b-3p, hsa-miR-526b-5p, hsa-miR-542-3p, hsa-miR-543, hsa-miR-544b, hsa-miR-545-5p, hsa-miR-548ac, hsa-miR-548ae-3p, hsa-miR-548ah-3p, hsa-miR-548ah-5p, hsa-miR-548aj-3p, hsa-miR-548aj-5p, hsa-miR-548am-3p, hsa-miR-548aq-3p, hsa-miR-548aw, hsa-miR-548bb-3p, hsa-miR-548c-3p, hsa-miR-548d-3p, hsa-miR-548f-5p,
hsa-miR-548g-5p, hsa-miR-548h-3p, hsa-miR-548j-3p, hsa-miR-548n, hsa-miR-548q, hsa-miR-548x-3p, hsa-miR-548x-5p, hsa-miR-548z, hsa-miR-550a-3-5p, hsa-miR-550a-5p, hsa-miR-552-3p, hsa-miR-557, hsa-miR-5572, hsa-miR-5586-3p, hsa-miR-5587-5p, hsa-miR-5588-3p, hsa-miR-5589-5p, hsa-miR-5590-3p, hsa-miR-561-5p, hsa-miR-562, hsa-miR-5681a, hsa-miR-5691, hsa-miR-5692b, hsa-miR-5692c, hsa-miR-5693,
hsa-miR-5694, hsa-miR-5696, hsa-miR-570-3p, hsa-miR-5700, hsa-miR-5703, hsa-miR-574-3p, hsa-miR-576-5p, hsa-miR-577, hsa-miR-5787, hsa-miR-579-3p, hsa-miR-580-3p, hsa-miR-581, hsa-miR-582-5p, hsa-miR-583, hsa-miR-586, hsa-miR-589-3p, hsa-miR-590-3p, hsa-miR-595, hsa-miR-601, hsa-miR-603, hsa-miR-605-3p, hsa-miR-6077, hsa-miR-608, hsa-miR-6083, hsa-miR-6085,
hsa-miR-612, hsa-miR-6124, hsa-miR-6127, hsa-miR-6129, hsa-miR-6130, hsa-miR-6131, hsa-miR-6132, hsa-miR-6133, hsa-miR-615-3p, hsa-miR-6165, hsa-miR-620, hsa-miR-624-3p, hsa-miR-625-5p, hsa-miR-628-5p, hsa-miR-629-3p, hsa-miR-635, hsa-miR-637, hsa-miR-642a-5p, hsa-miR-6499-3p, hsa-miR-650, hsa-miR-6500-5p, hsa-miR-6504-3p, hsa-miR-6504-5p, hsa-miR-6507-3p, hsa-miR-6507-5p,
hsa-miR-651-3p, hsa-miR-6510-5p, hsa-miR-6511a-3p, hsa-miR-6511a-5p, hsa-miR-6511b-3p, hsa-miR-6511b-5p, hsa-miR-6512-3p, hsa-miR-6512-5p, hsa-miR-6513-3p, hsa-miR-6514-3p, hsa-miR-6514-5p, hsa-miR-6515-3p, hsa-miR-6516-5p, hsa-miR-652-3p, hsa-miR-655-3p, hsa-miR-656-3p, hsa-miR-660-3p, hsa-miR-661, hsa-miR-663a, hsa-miR-664a-3p, hsa-miR-664b-3p, hsa-miR-670-3p, hsa-miR-670-5p, hsa-miR-6716-5p, hsa-miR-6720-5p,
hsa-miR-6722-3p, hsa-miR-6722-5p, hsa-miR-6729-5p, hsa-miR-6731-5p, hsa-miR-6732-5p, hsa-miR-6734-5p, hsa-miR-6736-3p, hsa-miR-6736-5p, hsa-miR-6739-3p, hsa-miR-6741-3p, hsa-miR-6742-3p, hsa-miR-6743-5p, hsa-miR-6744-3p, hsa-miR-6744-5p, hsa-miR-6747-5p, hsa-miR-6749-3p, hsa-miR-6751-5p, hsa-miR-6752-3p, hsa-miR-6752-5p, hsa-miR-6754-5p, hsa-miR-6758-5p, hsa-miR-6760-5p, hsa-miR-6761-5p, hsa-miR-6762-5p, hsa-miR-6763-5p,
hsa-miR-6768-5p, hsa-miR-6769b-3p, hsa-miR-6770-5p, hsa-miR-6771-3p, hsa-miR-6772-3p, hsa-miR-6774-5p, hsa-miR-6777-5p, hsa-miR-6778-5p, hsa-miR-6779-5p, hsa-miR-6780a-3p, hsa-miR-6780a-5p, hsa-miR-6780b-5p, hsa-miR-6783-3p, hsa-miR-6784-3p, hsa-miR-6785-5p, hsa-miR-6787-3p, hsa-miR-6787-5p, hsa-miR-6791-5p, hsa-miR-6794-5p, hsa-miR-6795-5p, hsa-miR-6797-5p, hsa-miR-6799-5p, hsa-miR-6801-5p, hsa-miR-6803-5p, hsa-miR-6805-3p,
hsa-miR-6808-5p, hsa-miR-6809-3p, hsa-miR-6810-5p, hsa-miR-6811-3p, hsa-miR-6811-5p, hsa-miR-6812-3p, hsa-miR-6813-5p, hsa-miR-6817-3p, hsa-miR-6818-5p, hsa-miR-6825-5p, hsa-miR-6828-5p, hsa-miR-6829-5p, hsa-miR-6830-3p, hsa-miR-6830-5p, hsa-miR-6831-5p, hsa-miR-6832-3p, hsa-miR-6833-3p, hsa-miR-6834-3p, hsa-miR-6836-5p, hsa-miR-6838-5p, hsa-miR-6842-3p, hsa-miR-6842-5p, hsa-miR-6845-3p, hsa-miR-6845-5p, hsa-miR-6847-3p,
hsa-miR-6849-3p, hsa-miR-6851-5p, hsa-miR-6852-5p, hsa-miR-6856-5p, hsa-miR-6857-5p, hsa-miR-6860, hsa-miR-6861-5p, hsa-miR-6862-3p, hsa-miR-6864-3p, hsa-miR-6866-5p, hsa-miR-6867-3p, hsa-miR-6873-3p, hsa-miR-6876-5p, hsa-miR-6878-3p, hsa-miR-6878-5p, hsa-miR-6880-5p, hsa-miR-6881-3p, hsa-miR-6883-5p, hsa-miR-6884-5p, hsa-miR-6885-3p, hsa-miR-6885-5p, hsa-miR-6887-5p, hsa-miR-6889-5p, hsa-miR-6890-3p, hsa-miR-6892-3p,
hsa-miR-6893-3p, hsa-miR-6893-5p, hsa-miR-6894-5p, hsa-miR-7-5p, hsa-miR-708-5p, hsa-miR-7106-5p, hsa-miR-7109-5p, hsa-miR-7110-3p, hsa-miR-7110-5p, hsa-miR-7111-3p, hsa-miR-7113-3p, hsa-miR-7150, hsa-miR-7154-3p, hsa-miR-7156-3p, hsa-miR-7157-5p, hsa-miR-7158-3p, hsa-miR-7159-3p, hsa-miR-7162-3p, hsa-miR-744-5p, hsa-miR-7515, hsa-miR-762, hsa-miR-765, hsa-miR-766-3p, hsa-miR-766-5p, hsa-miR-767-5p,
hsa-miR-7702, hsa-miR-7703, hsa-miR-7844-5p, hsa-miR-7847-3p, hsa-miR-7849-3p, hsa-miR-7851-3p, hsa-miR-7977, hsa-miR-802, hsa-miR-8052, hsa-miR-8055, hsa-miR-8056, hsa-miR-8064, hsa-miR-8068, hsa-miR-8071, hsa-miR-8073, hsa-miR-8077, hsa-miR-8082, hsa-miR-8085, hsa-miR-8485, hsa-miR-873-5p, hsa-miR-877-3p, hsa-miR-877-5p, hsa-miR-885-5p, hsa-miR-891a-3p, hsa-miR-891a-5p,
hsa-miR-892c-3p, hsa-miR-892c-5p, hsa-miR-9-5p, hsa-miR-92a-2-5p, hsa-miR-92a-3p, hsa-miR-92b-3p, hsa-miR-92b-5p, hsa-miR-93-3p, hsa-miR-93-5p, hsa-miR-939-3p, hsa-miR-939-5p, hsa-miR-940, hsa-miR-95-5p, hsa-miR-9500, hsa-miR-98-3p, hsa-miR-98-5p
